Gene set: s100a5
Organism: Homo sapiens
Source: Harmonizome dataset GeneRIF Biological Term Annotations
Set type: biological term
Association: gene-biological term associations from literature-supported statements describing functions of genes
Measurement: association by literature curation
S100 calcium binding protein A5. The protein encoded by this gene is a member of the S100 family of proteins containing 2 EF-hand calcium-binding motifs. S100 proteins are localized in the cytoplasm and/or nucleus of a wide range of cells, and involved in the regulation of a number of cellular processes such as cell cycle progression and differentiation. S100 genes include at least 13 members which are located as a cluster on chromosome 1q21. This protein has a Ca2+ affinity 20- to 100-fold higher than the other S100 proteins studied under identical conditions. This protein also binds Zn2+ and Cu2+, and Cu2+ strongly which impairs the binding of Ca2+. This protein is expressed in very restricted regions of the adult brain. [provided by RefSeq, Jul 2008] (NCBI Entrez Gene Database, 6276)

Genes (2):
- S100A4 (S100 calcium binding protein A4)
- S100A5 (S100 calcium binding protein A5)
